Partial deletion of Y
Homo sapiens, Enrichr library Rare Diseases AutoRIF Gene Lists

Set type: genes associated with a disease
Resource: https://amp.pharm.mssm.edu/geneshot/

Genes (51):
ADAMTS20, AMELX, AMELY, BPY2, CCL2, CD44, CDY1, CFTR, CIT, COX10, CRYM, CTCF, DAZ1, DAZ2, DAZ3, DAZ4, DCX, DDX3Y, DNMT3L, EDDM3B, F2, F3, FMR1, GFAP, GGN,
HLA-DQA1, HLA-DRB1, INS, KIT, MAK, NEUROD1, NPHP1, NRG1, PGD, POR, PRY, PTGER2, PTGS2, RAN, RBMY1A1, REN, SHOX, SOX2, SRY, STS, TNFAIP6, TWF1, USP9Y, VIP, ZFX,
ZFY
